regulation of microtubule polymerization (GO:0031113)
Saccharomyces cerevisiae, YeastEnrichr library GO Biological Process 2018

Set type: genes annotated to a Gene Ontology biological process

Genes (14):
- SPC19 (Spc19p)
- ASK1 (Ask1p)
- SPC34 (Spc34p)
- BIK1 (Bik1p)
- NAP1 (histone chaperone NAP1)
- DAD1 (Dad1p)
- DAM1 (Dam1p)
- HSK3 (Hsk3p)
- DAD4 (Dad4p)
- DAD3 (Dad3p)
- KIP3 (tubulin-dependent ATPase KIP3)
- BIM1 (microtubule-binding protein BIM1)
- DAD2 (Dad2p)
- DUO1 (Duo1p)
